GO term: protein kinase B binding
Species: Bos taurus
Database: Gene Ontology annotations
Description: Binding to protein kinase B, an intracellular kinase that is important in regulating glucose metabolism.
Identifier: GO:0043422
Synonyms: Akt binding; PKB binding
Parent terms: is a protein kinase binding
Aspect: molecular function
Evidence codes: IEA electronic annotation

Genes annotated directly: enables, IEA (4):
ANKRD2, ARRB2, CCDC88A, TRAF6
